leydig cell hyperplasia
Mus musculus (genes given as human orthologs), Harmonizome dataset MPO Gene-Phenotype Associations

increased number of interstitial cells of the seminiferous tubules that secrete testosterone (Mammalian Phenotype Ontology, MP_0001152)

Link: http://www.informatics.jax.org/searches/Phat.cgi?id=MP:0001152
Set type: phenotype
Association: gene-phenotype associations from phenotyping studies of knockout mice
Measurement: association by various assays depending on phenotype

Genes (36):
AMH, AMHR2, AR, ASPM, BCL2L2, BMP8B, CDK4, CDKN2C, CLCN2, CNOT7, CYP19A1, DHH, E2F6, EGR4, FANCA, FANCG, FANCM, ING2, KIF18A, KIT, KITLG, LHCGR, MAP7, MEN1, NR0B1,
NR5A1, PATZ1, PTDSS2, SAFB, SIX5, STAR, SULT1E1, TAF4B, WWOX, XPA, ZBTB16
